# developmental and epileptic encephalopathy 48

Organism: Mus musculus
Source: Alliance of Genome Resources disease annotations
Evidence codes: IEA electronic annotation

A developmental and epileptic encephalopathy characterized by seizure onset before 1 year of age, global developmental delay, intellectual disability, absent speech, and minimal or absent motor development that has material basis in homozygous or compound heterozygous mutation in the AP3B2 gene on chromosome 15q25.

Associated genes (1):
- Ap3b2 (adaptor-related protein complex 3, beta 2 subunit): implicated via orthology, IEA based on AP3B2 (Hsa)

Identifier: DOID:0080448
Synonyms: AP3B2-RELATED CONDITION; DEE48; early infantile epileptic encephalopathy 48; EIEE48
Parent terms: is a early infantile epileptic encephalopathy; is a autosomal recessive disease; is a developmental and epileptic encephalopathy
